cerebellar ataxia, impaired intellectual development, and dysequilibrium syndrome 1
Rattus norvegicus, Rat Genome Database disease ontology annotations

A cerebellar ataxia, impaired intellectual development, and dysequilibrium syndrome that has material basis in homozygous or compound heterozygous mutation in the VLDLR gene, which encodes the very low density lipoprotein receptor, on chromosome 9p24.2.

Identifier: DOID:0070556
Synonyms: CAMRQ1; CAMRQ syndrome 1; cerebellar ataxia and mental retardation with or without quadrupedal locomotion 1; CEREBELLAR ATAXIA, INTELLECTUAL DISABILITY, AND DYSEQUILIBRIUM SYNDROME 1; cerebellar ataxia, mental retardation, and disequilibrium syndrome 1; cerebellar ataxia, mental retardation, and dysequilibrium syndrome 1
Parent terms: is a cerebellar ataxia, impaired intellectual development, and dysequilibrium syndrome
Evidence codes: ISO sequence orthology

Genes annotated directly (1):
- Vldlr (very low density lipoprotein receptor): ISO from OMIM; ISO from ClinVar PMID:16199547
